GO term: receptor signaling protein tyrosine kinase activator activity
Species: Canis lupus familiaris
Database: Gene Ontology annotations
Description: Binds to and increases the activity of a receptor signaling protein tyrosine kinase.
Identifier: GO:0030298
Synonyms: receptor signalling protein tyrosine kinase activator activity
Parent terms: is a protein tyrosine kinase activator activity
Aspect: molecular function
Evidence codes: IBA biological aspect of ancestor; IEA electronic annotation

Genes annotated directly (3):
- ALK (ALK receptor tyrosine kinase): enables, IEA
- ALKAL1 (ALK and LTK ligand 1): enables, IEA; IBA
- ALKAL2 (ALK and LTK ligand 2): enables, IEA; IBA
